# CLEC7A (Dectin-1) signaling

Organism: Homo sapiens
Source: miEAA, miRPathDB Reactome mature

microRNAs (11):
hsa-miR-892b, hsa-miR-548au-3p, hsa-miR-493-3p, hsa-miR-6760-5p, hsa-miR-6716-5p, hsa-miR-887-3p, hsa-miR-331-3p, hsa-miR-23b-3p, hsa-miR-653-5p, hsa-miR-651-3p, hsa-miR-324-5p
